DNA replication (GO:0006260)
Homo sapiens, miEAA, GO Annotations indirect mature

microRNAs (840):
hsa-let-7e-5p, hsa-miR-1976, hsa-miR-139-3p, hsa-miR-1206, hsa-miR-4328, hsa-miR-6749-3p, hsa-miR-4644, hsa-miR-8061, hsa-miR-4756-3p, hsa-miR-539-5p, hsa-miR-7-5p, hsa-miR-5688, hsa-miR-34b-3p, hsa-miR-1321, hsa-miR-3184-5p, hsa-miR-513c-5p, hsa-miR-1278, hsa-miR-18a-5p, hsa-miR-205-5p, hsa-miR-3529-5p, hsa-miR-766-3p, hsa-miR-4257, hsa-miR-5000-3p, hsa-miR-6768-3p, hsa-miR-4779,
hsa-miR-493-5p, hsa-miR-675-3p, hsa-miR-6794-3p, hsa-miR-8069, hsa-miR-301b-5p, hsa-miR-4311, hsa-miR-130b-5p, hsa-miR-5088-5p, hsa-miR-16-5p, hsa-miR-323a-3p, hsa-miR-6500-3p, hsa-miR-3152-3p, hsa-miR-1229-3p, hsa-miR-4505, hsa-miR-6799-5p, hsa-miR-7855-5p, hsa-miR-1294, hsa-miR-20b-3p, hsa-miR-302d-3p, hsa-miR-100-5p, hsa-miR-641, hsa-miR-2114-3p, hsa-miR-4448, hsa-miR-132-3p, hsa-miR-106b-5p,
hsa-miR-4434, hsa-miR-5684, hsa-miR-6895-5p, hsa-miR-1277-5p, hsa-miR-7111-5p, hsa-miR-4438, hsa-miR-34a-5p, hsa-miR-3675-5p, hsa-miR-134-3p, hsa-miR-548v, hsa-miR-324-3p, hsa-miR-340-5p, hsa-miR-4265, hsa-miR-4748, hsa-miR-4764-5p, hsa-miR-6874-3p, hsa-miR-5787, hsa-miR-520b-3p, hsa-miR-221-3p, hsa-miR-579-3p, hsa-miR-5001-3p, hsa-let-7f-1-3p, hsa-miR-942-5p, hsa-miR-5089-3p, hsa-miR-4645-5p,
hsa-miR-29a-3p, hsa-miR-6745, hsa-miR-1275, hsa-miR-4476, hsa-miR-6748-3p, hsa-miR-2053, hsa-miR-548t-5p, hsa-miR-4762-5p, hsa-miR-513b-3p, hsa-miR-6880-5p, hsa-miR-107, hsa-miR-6077, hsa-miR-622, hsa-miR-6864-5p, hsa-miR-4500, hsa-miR-5089-5p, hsa-miR-216a-5p, hsa-miR-8084, hsa-miR-1301-3p, hsa-miR-510-5p, hsa-miR-363-5p, hsa-miR-1296-3p, hsa-miR-134-5p, hsa-miR-505-5p, hsa-miR-3153,
hsa-miR-4306, hsa-miR-18b-3p, hsa-miR-6878-5p, hsa-miR-655-5p, hsa-miR-8085, hsa-miR-6721-5p, hsa-miR-25-3p, hsa-miR-498-5p, hsa-miR-548av-5p, hsa-miR-520a-3p, hsa-miR-4638-5p, hsa-miR-186-5p, hsa-miR-6772-3p, hsa-miR-145-3p, hsa-miR-30c-5p, hsa-miR-6849-3p, hsa-miR-544a, hsa-miR-6876-5p, hsa-miR-34c-5p, hsa-miR-3916, hsa-miR-153-5p, hsa-miR-548k, hsa-miR-6513-3p, hsa-miR-513a-3p, hsa-miR-296-3p,
hsa-miR-6731-5p, hsa-miR-4665-5p, hsa-miR-633, hsa-miR-3652, hsa-miR-3156-3p, hsa-miR-3158-3p, hsa-miR-6756-3p, hsa-miR-3170, hsa-miR-26b-5p, hsa-miR-6515-5p, hsa-miR-4460, hsa-miR-196a-5p, hsa-miR-6804-5p, hsa-miR-4515, hsa-miR-1285-5p, hsa-miR-483-3p, hsa-miR-4666a-3p, hsa-miR-1827, hsa-miR-6089, hsa-miR-29b-1-5p, hsa-miR-4774-3p, hsa-miR-4310, hsa-miR-548ap-3p, hsa-miR-6507-5p, hsa-miR-219b-3p,
hsa-miR-4269, hsa-miR-6499-5p, hsa-miR-4710, hsa-miR-24-3p, hsa-miR-6086, hsa-miR-371b-5p, hsa-miR-4436a, hsa-miR-340-3p, hsa-miR-1249-3p, hsa-miR-646, hsa-miR-564, hsa-miR-30d-5p, hsa-miR-4282, hsa-let-7a-3p, hsa-miR-1250-3p, hsa-miR-4464, hsa-miR-185-5p, hsa-miR-4727-3p, hsa-miR-5698, hsa-miR-135a-3p, hsa-miR-6788-5p, hsa-miR-500b-3p, hsa-miR-6832-5p, hsa-miR-1258, hsa-miR-6820-5p,
hsa-miR-4756-5p, hsa-miR-548p, hsa-miR-4722-3p, hsa-miR-20a-5p, hsa-miR-548at-5p, hsa-miR-5700, hsa-miR-5186, hsa-miR-6499-3p, hsa-miR-5696, hsa-miR-6720-5p, hsa-miR-4729, hsa-miR-4795-5p, hsa-miR-548n, hsa-miR-3934-5p, hsa-miR-3149, hsa-miR-106a-5p, hsa-miR-4524a-5p, hsa-miR-488-3p, hsa-miR-4742-5p, hsa-miR-4722-5p, hsa-miR-6802-5p, hsa-miR-548e-5p, hsa-miR-4753-5p, hsa-miR-6754-5p, hsa-miR-4676-5p,
hsa-miR-1252-5p, hsa-miR-3622a-5p, hsa-miR-373-5p, hsa-miR-5591-3p, hsa-miR-6124, hsa-miR-4421, hsa-miR-1297, hsa-miR-140-3p, hsa-miR-7161-5p, hsa-miR-4531, hsa-miR-6739-5p, hsa-miR-943, hsa-miR-6856-5p, hsa-miR-4465, hsa-miR-4672, hsa-miR-5586-3p, hsa-miR-4750-3p, hsa-miR-4662a-5p, hsa-miR-6501-5p, hsa-miR-6807-5p, hsa-miR-5693, hsa-miR-16-1-3p, hsa-miR-484, hsa-let-7i-5p, hsa-miR-200c-3p,
hsa-miR-4441, hsa-miR-181a-5p, hsa-miR-155-5p, hsa-miR-6800-3p, hsa-miR-766-5p, hsa-miR-325, hsa-miR-1253, hsa-miR-4443, hsa-miR-2681-5p, hsa-miR-7854-3p, hsa-miR-3151-3p, hsa-miR-3617-3p, hsa-miR-345-3p, hsa-miR-548x-5p, hsa-miR-3944-5p, hsa-miR-4643, hsa-miR-616-5p, hsa-miR-764, hsa-miR-4801, hsa-miR-4760-5p, hsa-miR-1286, hsa-miR-3941, hsa-miR-299-5p, hsa-let-7g-5p, hsa-miR-4763-3p,
hsa-miR-3117-5p, hsa-miR-3173-3p, hsa-miR-376a-3p, hsa-miR-4695-5p, hsa-miR-3155b, hsa-miR-6838-5p, hsa-miR-29b-2-5p, hsa-miR-4302, hsa-miR-149-5p, hsa-miR-1292-3p, hsa-miR-6757-5p, hsa-miR-885-3p, hsa-miR-4790-5p, hsa-miR-569, hsa-miR-383-3p, hsa-miR-6741-3p, hsa-miR-7703, hsa-miR-373-3p, hsa-miR-6851-5p, hsa-miR-6512-3p, hsa-miR-5571-3p, hsa-miR-6760-5p, hsa-miR-4705, hsa-miR-6074, hsa-miR-19b-3p,
hsa-miR-3185, hsa-miR-6779-3p, hsa-miR-6856-3p, hsa-miR-4711-3p, hsa-miR-488-5p, hsa-miR-4666a-5p, hsa-miR-1231, hsa-miR-7160-3p, hsa-miR-4699-3p, hsa-miR-23a-3p, hsa-miR-101-3p, hsa-miR-4251, hsa-miR-1249-5p, hsa-miR-6719-3p, hsa-miR-548at-3p, hsa-miR-514a-5p, hsa-miR-192-5p, hsa-miR-3171, hsa-miR-502-3p, hsa-miR-3606-5p, hsa-miR-374a-3p, hsa-miR-555, hsa-miR-519a-3p, hsa-miR-4512, hsa-miR-21-5p,
hsa-miR-4439, hsa-miR-4772-3p, hsa-miR-302b-3p, hsa-miR-526b-3p, hsa-miR-8054, hsa-miR-375-3p, hsa-miR-3928-3p, hsa-miR-1227-3p, hsa-miR-501-3p, hsa-miR-4747-3p, hsa-miR-1304-3p, hsa-miR-1199-3p, hsa-miR-4322, hsa-miR-550b-2-5p, hsa-miR-3161, hsa-miR-4673, hsa-miR-5003-3p, hsa-miR-204-3p, hsa-miR-548av-3p, hsa-miR-125a-3p, hsa-miR-4733-3p, hsa-miR-455-3p, hsa-miR-330-3p, hsa-miR-3692-5p, hsa-miR-3179,
hsa-miR-3192-5p, hsa-miR-449b-5p, hsa-miR-638, hsa-miR-520d-3p, hsa-miR-302e, hsa-miR-5192, hsa-miR-665, hsa-miR-892b, hsa-miR-129-5p, hsa-miR-8052, hsa-miR-3934-3p, hsa-miR-7515, hsa-miR-30c-2-3p, hsa-miR-7977, hsa-miR-149-3p, hsa-miR-8066, hsa-miR-2276-3p, hsa-miR-597-3p, hsa-miR-7160-5p, hsa-miR-3920, hsa-miR-4733-5p, hsa-miR-4797-5p, hsa-miR-599, hsa-miR-3662, hsa-miR-8055,
hsa-miR-4266, hsa-miR-6743-5p, hsa-miR-6822-3p, hsa-miR-1185-1-3p, hsa-miR-4430, hsa-miR-5585-5p, hsa-miR-4784, hsa-miR-6733-5p, hsa-miR-6890-3p, hsa-miR-2392, hsa-miR-30a-3p, hsa-miR-1247-3p, hsa-miR-3199, hsa-miR-3116, hsa-miR-4524a-3p, hsa-miR-4789-5p, hsa-miR-4513, hsa-miR-6872-3p, hsa-miR-30c-1-3p, hsa-miR-1233-3p, hsa-miR-7157-5p, hsa-miR-133a-5p, hsa-miR-4451, hsa-miR-6870-5p, hsa-miR-300,
hsa-miR-4492, hsa-miR-423-3p, hsa-miR-548ay-3p, hsa-miR-3156-5p, hsa-miR-6504-3p, hsa-miR-1226-3p, hsa-miR-5010-5p, hsa-miR-519b-3p, hsa-miR-5582-5p, hsa-miR-592, hsa-miR-558, hsa-miR-4253, hsa-miR-320a-3p, hsa-miR-597-5p, hsa-miR-450b-3p, hsa-miR-2115-5p, hsa-miR-5197-5p, hsa-miR-6781-5p, hsa-miR-4314, hsa-miR-10a-5p, hsa-miR-377-5p, hsa-miR-17-5p, hsa-miR-552-3p, hsa-miR-5681a, hsa-miR-98-3p,
hsa-miR-486-3p, hsa-miR-1207-5p, hsa-miR-4649-5p, hsa-miR-3605-5p, hsa-miR-3611, hsa-miR-1296-5p, hsa-miR-3622b-5p, hsa-miR-3658, hsa-miR-224-5p, hsa-miR-663a, hsa-miR-4798-5p, hsa-miR-31-5p, hsa-miR-4766-5p, hsa-miR-7151-3p, hsa-miR-6853-5p, hsa-miR-664b-3p, hsa-miR-4731-3p, hsa-miR-202-3p, hsa-miR-6785-5p, hsa-miR-4458, hsa-miR-4446-3p, hsa-miR-6730-5p, hsa-miR-6894-5p, hsa-miR-888-3p, hsa-miR-1267,
hsa-miR-20b-5p, hsa-miR-500a-5p, hsa-miR-6862-5p, hsa-miR-770-5p, hsa-miR-4283, hsa-miR-5001-5p, hsa-miR-197-5p, hsa-miR-4714-5p, hsa-miR-4533, hsa-miR-6750-3p, hsa-miR-29a-5p, hsa-miR-6739-3p, hsa-miR-885-5p, hsa-miR-324-5p, hsa-miR-130b-3p, hsa-miR-1208, hsa-miR-6829-3p, hsa-miR-6770-5p, hsa-miR-4538, hsa-miR-6762-3p, hsa-miR-6797-5p, hsa-miR-30a-5p, hsa-miR-8485, hsa-miR-329-5p, hsa-miR-2467-3p,
hsa-miR-6888-3p, hsa-miR-6134, hsa-miR-762, hsa-miR-3914, hsa-miR-372-3p, hsa-miR-548az-5p, hsa-miR-583, hsa-miR-3936, hsa-miR-765, hsa-miR-7159-3p, hsa-miR-520e-3p, hsa-miR-5590-5p, hsa-miR-4683, hsa-let-7a-5p, hsa-miR-548an, hsa-miR-6791-3p, hsa-miR-495-3p, hsa-miR-6855-5p, hsa-miR-2909, hsa-miR-6768-5p, hsa-miR-5008-3p, hsa-miR-4803, hsa-miR-769-3p, hsa-miR-4301, hsa-miR-4537,
hsa-miR-582-5p, hsa-miR-6126, hsa-miR-424-5p, hsa-miR-215-5p, hsa-miR-99b-5p, hsa-miR-362-3p, hsa-miR-7152-5p, hsa-miR-6079, hsa-miR-7847-3p, hsa-miR-4423-5p, hsa-miR-6730-3p, hsa-miR-3664-3p, hsa-miR-5092, hsa-miR-4525, hsa-miR-10b-5p, hsa-miR-485-5p, hsa-miR-1324, hsa-miR-1537-5p, hsa-miR-4692, hsa-miR-4534, hsa-miR-455-5p, hsa-miR-6859-5p, hsa-miR-4768-3p, hsa-miR-20a-3p, hsa-miR-197-3p,
hsa-miR-212-5p, hsa-miR-27a-5p, hsa-miR-6882-3p, hsa-miR-4793-3p, hsa-miR-218-5p, hsa-miR-548g-3p, hsa-miR-7162-3p, hsa-miR-6883-5p, hsa-miR-3134, hsa-miR-6891-5p, hsa-let-7d-5p, hsa-miR-6729-5p, hsa-miR-548t-3p, hsa-miR-5087, hsa-miR-504-3p, hsa-miR-615-3p, hsa-miR-381-3p, hsa-miR-628-5p, hsa-miR-335-3p, hsa-miR-671-5p, hsa-miR-5701, hsa-miR-892a, hsa-miR-6800-5p, hsa-miR-3945, hsa-miR-145-5p,
hsa-miR-584-3p, hsa-miR-3118, hsa-miR-98-5p, hsa-miR-6840-3p, hsa-miR-410-3p, hsa-miR-3664-5p, hsa-miR-519d-3p, hsa-miR-1200, hsa-miR-619-5p, hsa-miR-3157-3p, hsa-miR-6847-5p, hsa-miR-6083, hsa-miR-3135b, hsa-miR-500b-5p, hsa-miR-103a-3p, hsa-miR-331-5p, hsa-miR-4268, hsa-miR-877-3p, hsa-miR-1251-5p, hsa-let-7c-5p, hsa-miR-339-5p, hsa-miR-548c-3p, hsa-miR-216a-3p, hsa-miR-6823-3p, hsa-miR-412-5p,
hsa-miR-6771-3p, hsa-miR-513c-3p, hsa-miR-1468-3p, hsa-miR-548f-5p, hsa-miR-449a, hsa-miR-503-5p, hsa-miR-30e-5p, hsa-miR-1225-3p, hsa-miR-6871-5p, hsa-miR-1305, hsa-miR-142-3p, hsa-miR-575, hsa-miR-140-5p, hsa-miR-7856-5p, hsa-miR-888-5p, hsa-miR-3617-5p, hsa-miR-4780, hsa-miR-4728-5p, hsa-miR-4424, hsa-miR-22-3p, hsa-miR-148b-5p, hsa-miR-1270, hsa-miR-6888-5p, hsa-miR-6516-5p, hsa-miR-10b-3p,
hsa-miR-3919, hsa-miR-6820-3p, hsa-miR-196b-5p, hsa-miR-223-3p, hsa-miR-193b-5p, hsa-miR-661, hsa-miR-548aw, hsa-miR-6715b-5p, hsa-miR-208a-5p, hsa-miR-4296, hsa-miR-3940-3p, hsa-miR-6863, hsa-miR-517-5p, hsa-miR-6884-5p, hsa-miR-183-5p, hsa-miR-3154, hsa-miR-208b-5p, hsa-miR-548aa, hsa-miR-4323, hsa-miR-187-5p, hsa-miR-124-3p, hsa-miR-222-3p, hsa-miR-6867-5p, hsa-miR-3132, hsa-miR-4802-5p,
hsa-miR-1228-3p, hsa-miR-1281, hsa-miR-138-5p, hsa-miR-548as-3p, hsa-miR-6829-5p, hsa-miR-372-5p, hsa-miR-519c-3p, hsa-miR-376a-5p, hsa-miR-128-3p, hsa-miR-610, hsa-miR-1301-5p, hsa-miR-4786-3p, hsa-miR-4668-5p, hsa-miR-4324, hsa-miR-4478, hsa-miR-195-5p, hsa-miR-203a-3p, hsa-miR-625-5p, hsa-miR-6506-5p, hsa-miR-153-3p, hsa-miR-1199-5p, hsa-miR-596, hsa-miR-1180-3p, hsa-miR-524-5p, hsa-miR-512-5p,
hsa-miR-6808-5p, hsa-miR-520c-3p, hsa-miR-5197-3p, hsa-miR-1260b, hsa-miR-30b-5p, hsa-miR-5011-5p, hsa-miR-4277, hsa-miR-6505-5p, hsa-miR-6857-3p, hsa-miR-5579-3p, hsa-miR-8063, hsa-miR-4715-3p, hsa-miR-4297, hsa-miR-574-5p, hsa-miR-4284, hsa-miR-7154-3p, hsa-miR-144-3p, hsa-miR-940, hsa-miR-3672, hsa-miR-551b-5p, hsa-miR-6828-5p, hsa-miR-3189-3p, hsa-miR-497-5p, hsa-miR-6831-5p, hsa-miR-3120-5p,
hsa-miR-3148, hsa-miR-378a-5p, hsa-miR-4524b-5p, hsa-miR-96-5p, hsa-miR-4709-3p, hsa-miR-4453, hsa-miR-939-3p, hsa-miR-5680, hsa-miR-3202, hsa-miR-4789-3p, hsa-miR-7976, hsa-miR-3178, hsa-miR-219a-2-3p, hsa-miR-4307, hsa-miR-1265, hsa-miR-137-3p, hsa-miR-188-3p, hsa-let-7f-5p, hsa-miR-93-3p, hsa-miR-122-5p, hsa-miR-4270, hsa-miR-4753-3p, hsa-miR-371a-5p, hsa-miR-4712-5p, hsa-miR-556-3p,
hsa-miR-3145-3p, hsa-miR-6131, hsa-miR-4255, hsa-miR-1185-2-3p, hsa-miR-15a-5p, hsa-let-7f-2-3p, hsa-miR-3162-5p, hsa-miR-93-5p, hsa-miR-5581-5p, hsa-miR-508-5p, hsa-miR-5191, hsa-miR-4485-5p, hsa-miR-2054, hsa-miR-18a-3p, hsa-miR-4487, hsa-miR-759, hsa-miR-27a-3p, hsa-miR-4736, hsa-miR-6085, hsa-miR-3613-3p, hsa-miR-297, hsa-miR-6827-3p, hsa-miR-4650-3p, hsa-miR-3152-5p, hsa-miR-5692a,
hsa-miR-199b-5p, hsa-miR-3127-3p, hsa-let-7g-3p, hsa-miR-3614-5p, hsa-miR-548u, hsa-miR-5580-5p, hsa-miR-6751-3p, hsa-miR-4772-5p, hsa-miR-216b-5p, hsa-miR-5699-3p, hsa-miR-873-3p, hsa-miR-326, hsa-miR-6855-3p, hsa-miR-3125, hsa-miR-4498, hsa-miR-6502-5p, hsa-miR-4514, hsa-miR-4694-5p, hsa-miR-3929, hsa-miR-99a-5p, hsa-miR-3160-3p, hsa-miR-4516, hsa-miR-6819-5p, hsa-miR-651-3p, hsa-miR-544b,
hsa-let-7b-5p, hsa-miR-1-3p, hsa-miR-5703, hsa-miR-4293, hsa-miR-505-3p, hsa-miR-3646, hsa-miR-26a-5p, hsa-miR-1914-5p, hsa-miR-3925-3p, hsa-miR-3157-5p, hsa-miR-4639-3p, hsa-miR-515-5p, hsa-miR-379-5p, hsa-miR-4651, hsa-miR-211-3p, hsa-miR-6509-5p, hsa-miR-6757-3p, hsa-miR-31-3p, hsa-miR-519e-5p, hsa-miR-3675-3p, hsa-miR-2355-5p, hsa-miR-4723-5p, hsa-miR-548g-5p, hsa-miR-466, hsa-miR-301a-5p,
hsa-miR-1295b-3p, hsa-miR-1183, hsa-miR-7150, hsa-miR-199a-5p, hsa-miR-329-3p, hsa-miR-423-5p, hsa-miR-3192-3p, hsa-miR-3677-5p, hsa-miR-143-5p, hsa-miR-532-3p, hsa-miR-4423-3p, hsa-miR-4468, hsa-miR-1306-5p, hsa-let-7b-3p, hsa-miR-935, hsa-miR-3136-5p, hsa-miR-6890-5p, hsa-miR-4766-3p, hsa-miR-4279, hsa-miR-5091, hsa-miR-545-5p, hsa-miR-514b-5p, hsa-miR-367-5p, hsa-miR-4256, hsa-miR-302a-3p,
hsa-miR-3910, hsa-miR-3150b-3p, hsa-miR-6758-5p, hsa-miR-4670-3p, hsa-let-7c-3p, hsa-miR-19a-3p, hsa-miR-125b-5p, hsa-miR-361-5p, hsa-miR-744-3p, hsa-miR-223-5p, hsa-miR-362-5p, hsa-miR-3976, hsa-miR-8082, hsa-miR-92a-3p, hsa-miR-302c-3p, hsa-miR-3155a, hsa-miR-4717-3p, hsa-miR-150-5p, hsa-miR-374a-5p, hsa-miR-6893-5p, hsa-miR-3927-3p, hsa-let-7a-2-3p, hsa-miR-548aj-5p, hsa-miR-4290, hsa-miR-4762-3p,
hsa-miR-6813-5p, hsa-miR-330-5p, hsa-miR-590-3p, hsa-miR-6885-3p, hsa-miR-608, hsa-miR-8062, hsa-miR-193b-3p, hsa-miR-6747-3p, hsa-miR-383-5p, hsa-miR-8071, hsa-miR-4731-5p, hsa-miR-186-3p, hsa-miR-4684-5p, hsa-miR-603, hsa-miR-4739, hsa-miR-5195-5p, hsa-miR-6864-3p, hsa-miR-3074-5p, hsa-miR-190a-3p, hsa-miR-3606-3p, hsa-miR-7106-5p, hsa-miR-4635, hsa-miR-1276, hsa-miR-3681-3p, hsa-miR-4698,
hsa-miR-4646-5p, hsa-miR-660-5p, hsa-miR-4486, hsa-miR-6782-5p, hsa-miR-6729-3p, hsa-miR-4713-5p, hsa-miR-15b-5p, hsa-miR-3689d, hsa-miR-2116-3p, hsa-miR-4252, hsa-miR-744-5p, hsa-miR-23b-3p, hsa-miR-6727-3p, hsa-miR-620, hsa-miR-4688
